Relations of Homo sapiens ZFP42 in MSigDB transcription factor motif sets, through Pathway Commons

ZFP42 has its expression controlled by TEF.